melancholic depression
Xenopus laevis, Alliance of Genome Resources disease annotations

A major depressive disorder characterized by near-complete absence of pleasure.

Identifier: DOID:1595
Synonyms: clinical depression; endogenous depression; major depressive disorder with melancholic features; melancholia; melancholias
Parent terms: is a major depressive disorder
Child terms with annotated genes: postpartum depression (1)
Evidence codes: IEA electronic annotation

Associated genes (1):
- adcy7.L (adenylate cyclase 7 L homeolog): implicated via orthology, IEA based on ADCY7 (Hsa)

Further genes annotated to more specific terms (1):
tph1.L
